WAY-322743
Homo sapiens, Probes & Drugs

Targets (5):
- GAA (alpha glucosidase): biochemical pActivity 4.25
- SMN1 (survival of motor neuron 1, telomeric): biochemical pActivity 4.9
- RAB9A (RAB9A, member RAS oncogene family): biochemical pActivity 5.45
- MAPT (microtubule associated protein tau): biochemical pActivity 5.5
- ALDH1A1 (aldehyde dehydrogenase 1 family member A1): biochemical pActivity 4.6
